Organism: Homo sapiens
Source: miEAA, GO Annotations indirect mature

microRNAs (383):
hsa-let-7b-5p hsa-let-7e-5p hsa-miR-101-3p hsa-miR-103a-3p hsa-miR-105-5p hsa-miR-106a-3p hsa-miR-106a-5p hsa-miR-106b-5p hsa-miR-10a-5p hsa-miR-122-3p hsa-miR-1226-3p hsa-miR-1228-5p hsa-miR-1229-5p hsa-miR-124-3p hsa-miR-1244 hsa-miR-1247-3p hsa-miR-1249-5p hsa-miR-1277-5p hsa-miR-1278 hsa-miR-1293 hsa-miR-1296-5p hsa-miR-1297 hsa-miR-1298-3p hsa-miR-1299 hsa-miR-130a-3p
hsa-miR-130b-3p hsa-miR-130b-5p hsa-miR-1323 hsa-miR-139-5p hsa-miR-141-5p hsa-miR-142-5p hsa-miR-148a-3p hsa-miR-148b-3p hsa-miR-149-5p hsa-miR-151a-5p hsa-miR-152-3p hsa-miR-152-5p hsa-miR-155-5p hsa-miR-15a-5p hsa-miR-15b-5p hsa-miR-16-5p hsa-miR-17-5p hsa-miR-181a-5p hsa-miR-1827 hsa-miR-183-5p hsa-miR-185-5p hsa-miR-186-5p hsa-miR-18a-3p hsa-miR-1908-5p hsa-miR-1910-3p
hsa-miR-1914-5p hsa-miR-192-5p hsa-miR-193b-3p hsa-miR-195-5p hsa-miR-197-5p hsa-miR-1976 hsa-miR-199a-3p hsa-miR-199a-5p hsa-miR-200c-5p hsa-miR-204-5p hsa-miR-205-5p hsa-miR-20a-5p hsa-miR-20b-5p hsa-miR-21-5p hsa-miR-2115-3p hsa-miR-215-5p hsa-miR-218-5p hsa-miR-219a-2-3p hsa-miR-222-3p hsa-miR-224-5p hsa-miR-23a-3p hsa-miR-2467-3p hsa-miR-25-3p hsa-miR-26a-5p hsa-miR-26b-5p
hsa-miR-27a-3p hsa-miR-27b-3p hsa-miR-298 hsa-miR-301a-3p hsa-miR-301b-3p hsa-miR-3064-3p hsa-miR-30a-5p hsa-miR-30b-5p hsa-miR-30c-5p hsa-miR-30d-5p hsa-miR-30e-5p hsa-miR-3116 hsa-miR-3120-3p hsa-miR-3125 hsa-miR-3126-3p hsa-miR-3127-3p hsa-miR-3132 hsa-miR-3133 hsa-miR-3144-5p hsa-miR-3149 hsa-miR-3187-3p hsa-miR-3190-5p hsa-miR-3191-3p hsa-miR-3194-3p hsa-miR-32-3p
hsa-miR-32-5p hsa-miR-320a-3p hsa-miR-324-3p hsa-miR-326 hsa-miR-330-5p hsa-miR-331-3p hsa-miR-335-5p hsa-miR-338-3p hsa-miR-338-5p hsa-miR-33a-3p hsa-miR-33a-5p hsa-miR-340-5p hsa-miR-34a-5p hsa-miR-34c-5p hsa-miR-3609 hsa-miR-361-5p hsa-miR-3614-3p hsa-miR-3616-3p hsa-miR-3616-5p hsa-miR-362-5p hsa-miR-363-5p hsa-miR-365a-3p hsa-miR-365b-3p hsa-miR-3663-5p hsa-miR-3666
hsa-miR-3667-3p hsa-miR-3671 hsa-miR-3674 hsa-miR-3690 hsa-miR-3691-3p hsa-miR-3692-3p hsa-miR-371a-5p hsa-miR-374a-3p hsa-miR-375-3p hsa-miR-378a-3p hsa-miR-3907 hsa-miR-3916 hsa-miR-3926 hsa-miR-3929 hsa-miR-3943 hsa-miR-421 hsa-miR-424-5p hsa-miR-425-5p hsa-miR-4254 hsa-miR-4257 hsa-miR-4272 hsa-miR-4279 hsa-miR-4295 hsa-miR-4297 hsa-miR-4307
hsa-miR-4311 hsa-miR-4433b-3p hsa-miR-4436b-5p hsa-miR-4438 hsa-miR-4456 hsa-miR-4465 hsa-miR-4478 hsa-miR-448 hsa-miR-4480 hsa-miR-4483 hsa-miR-4495 hsa-miR-4511 hsa-miR-4519 hsa-miR-4524a-5p hsa-miR-4524b-5p hsa-miR-4529-5p hsa-miR-4530 hsa-miR-454-3p hsa-miR-455-5p hsa-miR-4634 hsa-miR-4649-3p hsa-miR-4651 hsa-miR-4652-5p hsa-miR-4659a-3p hsa-miR-4659b-3p
hsa-miR-4662a-5p hsa-miR-4667-5p hsa-miR-4671-5p hsa-miR-4677-3p hsa-miR-4679 hsa-miR-4691-5p hsa-miR-4695-5p hsa-miR-4700-5p hsa-miR-4703-3p hsa-miR-4706 hsa-miR-4722-3p hsa-miR-4722-5p hsa-miR-4724-5p hsa-miR-4731-5p hsa-miR-4732-5p hsa-miR-4749-5p hsa-miR-4777-5p hsa-miR-4781-5p hsa-miR-4782-5p hsa-miR-4783-5p hsa-miR-4786-5p hsa-miR-4795-5p hsa-miR-4796-3p hsa-miR-484 hsa-miR-485-5p
hsa-miR-489-3p hsa-miR-495-3p hsa-miR-497-3p hsa-miR-497-5p hsa-miR-499b-5p hsa-miR-5008-5p hsa-miR-500b-5p hsa-miR-501-5p hsa-miR-502-5p hsa-miR-503-5p hsa-miR-5088-3p hsa-miR-5089-3p hsa-miR-516b-5p hsa-miR-517-5p hsa-miR-519a-3p hsa-miR-519b-3p hsa-miR-519c-3p hsa-miR-519d-3p hsa-miR-520g-3p hsa-miR-520h hsa-miR-526b-3p hsa-miR-541-3p hsa-miR-548a-5p hsa-miR-548aa hsa-miR-548ab
hsa-miR-548ac hsa-miR-548ad-5p hsa-miR-548ae-3p hsa-miR-548ae-5p hsa-miR-548ah-3p hsa-miR-548ah-5p hsa-miR-548aj-3p hsa-miR-548ak hsa-miR-548am-3p hsa-miR-548am-5p hsa-miR-548ap-3p hsa-miR-548ap-5p hsa-miR-548aq-3p hsa-miR-548aq-5p hsa-miR-548ar-5p hsa-miR-548as-5p hsa-miR-548au-5p hsa-miR-548av-5p hsa-miR-548ay-5p hsa-miR-548b-5p hsa-miR-548bb-3p hsa-miR-548bb-5p hsa-miR-548c-5p hsa-miR-548d-3p hsa-miR-548d-5p
hsa-miR-548h-3p hsa-miR-548h-5p hsa-miR-548i hsa-miR-548j-3p hsa-miR-548j-5p hsa-miR-548k hsa-miR-548l hsa-miR-548o-5p hsa-miR-548s hsa-miR-548t-3p hsa-miR-548w hsa-miR-548x-3p hsa-miR-548y hsa-miR-548z hsa-miR-550a-3p hsa-miR-5580-5p hsa-miR-5581-5p hsa-miR-5589-5p hsa-miR-559 hsa-miR-5590-3p hsa-miR-5590-5p hsa-miR-5681a hsa-miR-5688 hsa-miR-5690 hsa-miR-5691
hsa-miR-5697 hsa-miR-5706 hsa-miR-573 hsa-miR-580-3p hsa-miR-582-3p hsa-miR-582-5p hsa-miR-587 hsa-miR-600 hsa-miR-607 hsa-miR-6074 hsa-miR-608 hsa-miR-6081 hsa-miR-615-3p hsa-miR-6165 hsa-miR-625-3p hsa-miR-637 hsa-miR-646 hsa-miR-6509-3p hsa-miR-6509-5p hsa-miR-6511a-5p hsa-miR-6515-5p hsa-miR-6516-3p hsa-miR-654-5p hsa-miR-656-3p hsa-miR-661
hsa-miR-665 hsa-miR-671-5p hsa-miR-6720-3p hsa-miR-6727-3p hsa-miR-6729-3p hsa-miR-6731-5p hsa-miR-6732-5p hsa-miR-6734-3p hsa-miR-6739-3p hsa-miR-6739-5p hsa-miR-6745 hsa-miR-6746-5p hsa-miR-6747-3p hsa-miR-6748-5p hsa-miR-6752-3p hsa-miR-6752-5p hsa-miR-6755-3p hsa-miR-6756-3p hsa-miR-6756-5p hsa-miR-6766-5p hsa-miR-6769a-5p hsa-miR-6769b-5p hsa-miR-6771-5p hsa-miR-6777-5p hsa-miR-6792-3p
hsa-miR-6793-3p hsa-miR-6795-3p hsa-miR-6797-5p hsa-miR-6798-3p hsa-miR-6801-3p hsa-miR-6804-5p hsa-miR-6805-3p hsa-miR-6807-5p hsa-miR-6810-3p hsa-miR-6810-5p hsa-miR-6820-5p hsa-miR-6825-5p hsa-miR-6826-3p hsa-miR-6826-5p hsa-miR-6832-5p hsa-miR-6838-5p hsa-miR-6842-5p hsa-miR-6847-5p hsa-miR-6851-3p hsa-miR-6859-3p hsa-miR-6859-5p hsa-miR-6868-3p hsa-miR-6870-3p hsa-miR-6872-3p hsa-miR-6875-3p
hsa-miR-6884-5p hsa-miR-6886-3p hsa-miR-6887-3p hsa-miR-6889-5p hsa-miR-7-1-3p hsa-miR-7-2-3p hsa-miR-7106-5p hsa-miR-7110-5p hsa-miR-7151-3p hsa-miR-7152-3p hsa-miR-7155-5p hsa-miR-7160-5p hsa-miR-760 hsa-miR-766-5p hsa-miR-769-5p hsa-miR-7853-5p hsa-miR-7977 hsa-miR-802 hsa-miR-8054 hsa-miR-8064 hsa-miR-8065 hsa-miR-8085 hsa-miR-8089 hsa-miR-8485 hsa-miR-877-5p
hsa-miR-885-3p hsa-miR-889-3p hsa-miR-892b hsa-miR-92a-3p hsa-miR-92b-3p hsa-miR-92b-5p hsa-miR-93-5p hsa-miR-942-5p

microRNA set: regulation of protein-containing complex assembly (GO:0043254)
